Disease: vitamin D-dependent rickets type 1B
Species: Rattus norvegicus
Database: Rat Genome Database disease ontology annotations
Description: A vitamin D-dependent rickets that is characterized by abnormally low levels of calcitriol and that has material basis in homozygous, compound heterozygous, or heterozygous mutation in the CYP2R1 gene on chromosome 11p15.
Identifier: DOID:0080887
Synonyms: CYP2R1-RELATED CONDITION; pseudovitamin D3 deficiency rickets due to 25-hydroxylase deficiency; selective 25-hydroxyvitamin D3 deficiency; VDDR1B; vitamin D hydroxylation-deficient rickets, type 1B
Parent terms: is a autosomal recessive disease; is a vitamin D-dependent rickets
Evidence codes: ISO sequence orthology

Genes annotated directly (1):
- Cyp2r1 (cytochrome P450, family 2, subfamily r, polypeptide 1): ISO from CTD; ISO from OMIM
